Set: 17389037-Tab6
Species: Homo sapiens
Database: Harmonizome dataset GeneSigDB Published Gene Signatures
Study: PMID:17389037
Link: http://genesigdb.org/genesigdb/signaturedetail.jsp?signatureId=17389037-Tab6
Set type: PubMedID
Association: gene-PubMedID associations by PubMedID of publication reporting gene signature
Measurement: association by data aggregation

Genes (173):
PDZK1, NPTN, IL17RB, TULP4, SLC71A1, COL1A1, RABEP2, CGNL1, SULF2, PTK2, TRIM2, LINC00472, ADAMTS5, CD36, MIR1245A, COMP, UBE2E3, NEAT1, MYH11, VCAN, RAB1A, BTN3A3, CAP2, PI15, CHPT1,
CPB1, CCN4, LYZ, ASPN, SGK3, THBS4, ASAP1, COL3A1, SFRP1, ADAM12, COL4A2, PABPC1L, FBXO3, SRPX, THBS2, SERPINA1, THRB, MYBPC1, USP31, CYP4X1, STK39, COL5A1, DLEU2, SORL1, CDH1,
MGST1, MMP2, PERP, CA2, CNN1, TRIM29, LAMB3, BHLHE41, CTHRC1, BGN, LYPD6, KRT14, KBTBD7, STC2, RFTN1, UGCG, LRRC15, FMO5, PRRX1, SPP1, SMAD2, ECT2, ESD, PAWR, ID4,
PGR, TM4SF18, DMD, FN1, COL1A2, SLC25A43, PDK4, MXRA5, PIP, EGFR, FHOD3, ZNF805, C5AR1, FAM3B, KRT5, CYP2J2, MEX3C, WLS, CXCR4, LOX, CDK8, JUP, ELF5, CLIC6, SFRP2,
CNOT7, WIF1, DNAAF4, ANXA3, TACC3, COL5A2, COL11A1, COL12A1, IL20RA, GPM6B, CRYZ, EHF, COL4A1, AMDHD1, ISM1, AZGP1, NTRK2, PAPOLA, SYNM, COL8A1, INVS, DERA, TAGAP, TSPAN5, SAR1B,
RAB26, TYMS, DST, PIGR, GNA13, TMEM119, COL6A3, IFI44, LCP2, POSTN, HAUS1, LAMB1, RGS1, AEBP1, ACTA2, TOM1L1, MPPED2, GRIA2, FNDC1, NACA, KRT15, ZNF823, HSDL2, MUC6, KCTD18,
CHL1, PPP4R4, APLP2, PDE8A, MYLK, FAM76B, RYR3, VPS35, WIPF1, OXTR, PPP6C, ITGA2, N4BP2L1, COL10A1, CYB5R2, GABRP, FBN1, BORCS7, GMFB, EPPK1, SFRP4, MMP11, TMEM65
